Organism: Caenorhabditis elegans
Source: Gene Ontology annotations
Aspect: biological process
Evidence codes: IMP mutant phenotype

Genes annotated directly (4):
- dop-2 (Dopamine receptor 2): involved in, IMP PMID:23166505
- cat-2 (Biopterin-dependent aromatic amino acid hydroxylase family profile domain-containing protein;Tyrosine 3-monooxygenase): involved in, IMP PMID:23166505
- eat-4 (Major facilitator superfamily (MFS) profile domain-containing protein;putative vesicular glutamate transporter eat-4): involved in, IMP PMID:28065609
- dop-3 (Dopamine receptor 3): involved in, IMP PMID:23166505

GO term: positive regulation of male mating behavior
Any process that activates or increases the frequency, rate or extent of male mating behavior.
Identifier: GO:1902437
Synonyms: up regulation of male mating behavior; up-regulation of male mating behavior; upregulation of male mating behavior
Parent terms: is a positive regulation of behavior; is a regulation of male mating behavior; is a positive regulation of reproductive process
Regulates: positively regulates male mating behavior
